# chr9 914529 920063

Organism: Gallus gallus
Source: miEAA, miRBase Cluster precursor

microRNAs (2):
gga-mir-12283, gga-mir-1630
